Sturge-Weber syndrome
Homo sapiens, Rat Genome Database disease ontology annotations

A vascular disease characterized by intracranial vascular anomaly, leptomeningeal angiomatosis, facial cutaneous vascular malformations, and glaucoma that has material basis in somatic mutation in the GNAQ gene on chromosome 9q21.2.

Identifier: DOID:0111563
Synonyms: angiomatosis oculoorbital-thalamic syndrome; encephalofacial angiomatosis; encephalofacial hemangiomatosis syndrome; encephalotrigeminal angiomatosis; fourth phacomatosis; leptomeningeal angiomatosis
Parent terms: is a hemangioma; is a Neurocutaneous Syndromes; is a Angiomatosis
Child terms with annotated genes: Worster-Drought Syndrome (1)
Evidence codes: EXP inferred from experiment; IAGP association of genotype and phenotype; IEP expression pattern

Genes annotated directly (5):
- FN1 (fibronectin 1): IEP PMID:12621118
- GNAQ (G protein subunit alpha q): EXP from CTD PMID:23656586; IAGP from OMIM; IAGP from ClinVar PMID:23656586; 1 more
- MMP2 (matrix metallopeptidase 2): severity, IEP PMID:23720035
- MMP9 (matrix metallopeptidase 9): severity, IEP PMID:23720035
- RASA1 (RAS p21 protein activator 1): IAGP from ClinVar PMID:28492532

Further genes annotated to more specific terms (1):
TMTC4
